# Aminobutyrate degradation

Organism: Mus musculus
Source: PANTHER Pathway, Enrichment Map gene sets
Note: members projected from human orthologs

Genes (1):
- Abat (4-aminobutyrate aminotransferase)

Identifier: P02726
